abnormal macrophage physiology
Mus musculus, Mouse Genome Informatics, Mammalian Phenotype annotations of single-gene genotypes

any functional anomaly of the large mononuclear phagocytes which differentiate from monocytes, are typically resident in a particular tissue, and capable of phagocytosing a variety of extracellular particulate material, including immune complexes, microorganisms, and dead cells

Identifier: MP:0002451
Synonyms: macrophage dysfunction
Parent terms: is a abnormal innate immunity; is a abnormal leukocyte physiology; is a abnormal professional antigen presenting cell physiology
Child terms with annotated genes: abnormal osteoclast physiology (73); impaired macrophage phagocytosis (48); abnormal macrophage antigen presentation (8); abnormal microglial cell physiology (62); abnormal macrophage chemotaxis (56); abnormal macrophage cytokine production (30); abnormal macrophage apoptosis (24); abnormal macrophage nitric oxide production (11); abnormal macrophage activation involved in immune response (20); abnormal macrophage proliferation (3); hemophagocytosis (2)

Genes whose perturbation gives this phenotype (229):
- Abcg1: Abcg1<tm1Dgen>/Abcg1<tm1Dgen> PMID:16054053
- Abhd16a: Abhd16a<tm1a(EUCOMM)Wtsi>/Abhd16a<tm1a(EUCOMM)Wtsi> PMID:25580854
- Acod1: Acod1<tm1a(KOMP)Wtsi>/Acod1<tm1a(KOMP)Wtsi> PMID:27189937
- Adgre1: Adgre1<m2Btlr>/Adgre1<m2Btlr>; Adgre1<m3Btlr>/Adgre1<m3Btlr>
- Adora2b: Adora2b<tm1.1Msit>/Adora2b<tm1.1Msit> PMID:21242513
- Ahr: Ahr<tm1Bra>/Ahr<tm1Bra> PMID:17322371
- Aim2: Aim2<Gt(CSG445)Byg>/Aim2<Gt(CSG445)Byg> PMID:20351692; Aim2<tm1.1Vmd>/Aim2<tm1.1Vmd> PMID:20457908
- Anpep: Anpep<tm1.1Lsha>/Anpep<tm1.1Lsha> PMID:20430777
- Apba3 (amyloid beta precursor protein binding family A member 3): Apba3<tm1.2Ski>/Apba3<tm1.2Ski> PMID:21778228
- Arg1: Arg1<tm1Ekoe>/Arg1<tm1Ekoe> PMID:22416259
- Arhgef2: Arhgef2<Gt(IST13976A8)Tigm>/Arhgef2<Gt(IST13976A8)Tigm> PMID:24270516
- Atg16l1: Atg16l1<tm1Aki>/Atg16l1<tm1Aki> PMID:18849965; Atg16l1<tm1.1Mvlc>/Atg16l1<tm1.1Mvlc> PMID:24553140
- B3gnt2: B3gnt2<Gt(OST237555)Lex>/B3gnt2<Gt(OST237555)Lex> PMID:17890318
- Bag4: Bag4<tm1Yeh>/Bag4<tm1Yeh> PMID:12748303
- Bcl3: Bcl3<tm1Rsch>/Bcl3<tm1Rsch> PMID:16148099
- Birc3: Birc3<tm1Rgk>/Birc3<tm1Rgk> PMID:16382159
- Bmal1: Bmal1<em1Bwu>/Bmal1<em1Bwu> PMID:33055157
- Btk: Btk<xid>/Btk<xid> PMID:15117762
- C9orf72: C9orf72<em5Lutzy>/C9orf72<em5Lutzy>
- Capg (capping actin protein, gelsolin like): Capg<tm1Djk>/Capg<tm1Djk> PMID:11514591
- Card9: Card9<tm1Xlin>/Card9<tm1Xlin> PMID:17187069; Card9<tm1Tks>/Card9<tm1Tks> PMID:17486093
- Cav1: Cav1<tm1Mls>/Cav1<tm1Mls> PMID:16982844
- Ccbe1: Ccbe1<tm1Mlkn>/Ccbe1<tm1Mlkn> PMID:23426945
- Ccl2: Ccl2<tm1Rol>/Ccl2<tm1Rol> PMID:19641038
- Ccr1: Ccr1<tm1Cge>/Ccr1<tm1Cge> PMID:15557190
- Ccr6: Ccr6<tm1Lira>/Ccr6<tm1Lira> PMID:17694574
- Cd14: Cd14<tm1Smg>/Cd14<tm1Smg> PMID:16148141
- Cd200: Cd200<tm1Jods>/Cd200<tm1Jods> PMID:11099416
- Cd200r1: Cd200r1<tm1Eakj>/Cd200r1<tm1Eakj> PMID:34921782
- Cd209b: Cd209b<tm1Anjm>/Cd209b<tm1Anjm> PMID:15583012
- Cd36: Cd36<obl>/Cd36<obl> PMID:15690042; Cd36<tm1Frm>/Cd36<tm1Frm> PMID:12239221
- Cd81: Cd81<tm1Tmiy>/Cd81<tm1Tmiy> PMID:12796480
- Cebpb: Cebpb<tm1Vpo>/Cebpb<tm1Vpo> PMID:7744000; Cebpb<tm1Kish>/Cebpb<tm1Kish> PMID:7530603; Cebpb<tm1Aki>/Cebpb<tm1Aki> PMID:17911624
- Cgas (cyclic GMP-AMP synthase): Cgas<tm1a(EUCOMM)Hmgu>/Cgas<tm1a(EUCOMM)Hmgu> PMID:23989956
- Clec4e: Clec4e<tm1.1Cfg>/Clec4e<tm1.1Cfg> PMID:18490740
- Clec4n: Clec4n<tm1.2Mgne>/Clec4n<tm1.2Mgne> PMID:24343653
- Clec7a: Clec7a<tm1Gdb>/Clec7a<tm1Gdb> PMID:17159984; Clec7a<tm1Yiw>/Clec7a<tm1Yiw> PMID:17159982
- Cln3: Cln3<tm1Nbm>/Cln3<tm1Nbm> PMID:27101989
- Cnn2: Cnn2<tm1.2Jin>/Cnn2<tm1.2Jin> PMID:18617524
- Cnpy3: Cnpy3<tm1Kmiy>/Cnpy3<tm1Kmiy> PMID:17998391
- Cnr2: Cnr2<tm1Zim>/Cnr2<tm1Zim> PMID:10822068
- Cspg4: Cspg4<tm1Wbst>/Cspg4<tm1Wbst> PMID:22295099
- Ctnnb1: Ctnnb1<tm1(Nfkbia)Rsu>/Ctnnb1<+> PMID:11585809
- Cuedc2 (CUE domain containing 2): Cuedc2<tm1Qxia>/Cuedc2<tm1Qxia> PMID:24882011
- Cybb: Cybb<tm1Din>/Y PMID:7719350; Cybb<tm1Din>/Cybb<tm1Din> PMID:27096368
- Dcstamp: Dcstamp<tm1Suda>/Dcstamp<tm1Suda> PMID:16061724
- Ddx46: Ddx46<em1Caox>/Ddx46<+> PMID:28846086
- Dgkz: Dgkz<tm1Gak>/Dgkz<tm1Gak> PMID:31801815
- Dusp4: Dusp4<tm1Plev>/Dusp4<tm1Plev> PMID:21085614
- Eif2ak4: Eif2ak4<m1Btlr>/Eif2ak4<m1Btlr>
- Elf4: Elf4<em1Hdu>/Elf4<em1Hdu> PMID:35266071
- Ero1a: Ero1a<Gt(XST171)Byg>/Ero1a<Gt(XST171)Byg> PMID:19752026
- F3: F3<tm1Gjb>/F3<+> PMID:15613025
- Fads2 (fatty acid desaturase 2): Fads2<tm1Wst>/Fads2<tm1Wst> PMID:19172737
- Fam76b: Fam76b<Gt(IST14004H1)Tigm>/Fam76b<Gt(IST14004H1)Tigm> PMID:37643469
- Fcer1g: Fcer1g<tm1Tks>/Fcer1g<tm1Tks> PMID:18776906
- Fcgr1: Fcgr1<tm1Jsv>/Fcgr1<tm1Jsv> PMID:11911824
- Fes: Fes<tm1Mcs>/Fes<tm1Mcs> PMID:11021537
- Flt3: Flt3<m1Btlr>/Flt3<m1Btlr> PMID:16688530
- Fos: Fos<tm1Wag>/Fos<tm1Wag> PMID:17178788
- Fyn: Fyn<tm1Sor>/Fyn<tm1Sor> PMID:12239221
- Gbp2b: Gbp2b<tm1Tigm>/Gbp2b<tm1Tigm> PMID:21551061
- Gpr65: Gpr65<Tn(sb-lacZ,GFP)T1.88Jtak>/Gpr65<Tn(sb-lacZ,GFP)T1.88Jtak> PMID:19234222
- Gpr68: Gpr68<tm1.1Yaxu>/Gpr68<tm1.1Yaxu> PMID:19479052; Gpr68<tm1Yaxu>/Gpr68<tm1Yaxu> PMID:19479052
- Grn: Grn<tm1.1Aidi>/Grn<tm1.1Aidi> PMID:20026663; Grn<tm1.1Far>/Grn<tm1.1Far> PMID:21368173; Grn<tm2.1Far>/Grn<tm2.1Far> PMID:29511098
- Hck: Hck<tm1Ern>/Hck<tm1Ern> PMID:12208875
- Hnrnpd: Hnrnpd<tm1Rjsc>/Hnrnpd<tm1Rjsc> PMID:17085481
- Hps1 (HPS1, biogenesis of lysosomal organelles complex 3 subunit 1): Hps1<ep>/Hps1<ep> PMID:3922995
- Hspb1: Hspb1<tm1.1Jdn>/Hspb1<tm1.1Jdn> PMID:24143227
- Hvcn1: Hvcn1<Gt(RRN293)Byg>/Hvcn1<Gt(RRN293)Byg> PMID:19285483
- Ido1: Ido1<tm1Alm>/Ido1<tm1Alm> PMID:30478397
- Ier3: Ier3<tm1Mxw>/Ier3<tm1Mxw> PMID:19923449
- Ifnar1 (interferon (alpha and beta) receptor 1): Ifnar1<tm1Pjh>/Ifnar1<tm1Pjh> PMID:7479980; Ifnar1<m1Btlr>/Ifnar1<m1Btlr>
- Ifnar2: Ifnar2<m1Btlr>/Ifnar2<m1Btlr>
- Ifnb1: Ifnb1<tm1Tl>/Ifnb1<tm1Tl> PMID:12707359; Ifnb1<tm1Acgp>/Ifnb1<tm1Acgp> PMID:18493980
- Ifng: Ifng<tm1Ts>/Ifng<tm1Ts> PMID:8456300; Ifng<tm1Ts>/Ifng<tm1Ts> PMID:9653090
- Ighg2c (immunoglobulin heavy constant gamma 2C): Ighg2c<em1Wliu>/Ighg2c<em1Wliu> PMID:35133976
- Il12b: Il12b<tm1Jm>/Il12b<tm1Jm> PMID:16688182
- Il13: Il13<tm2Anjm>/Il13<tm2Anjm> PMID:21573182
- Il13ra2: Il13ra2<tm1Gru>/Il13ra2<tm1Gru> PMID:12642602
- Il18: Il18<tm1Aki>/Il18<tm1Aki> PMID:16861683
- Il1b: Il1b<tm1Lvp>/Il1b<tm1Lvp> PMID:18493980
- Il1r2: Il1r2<tm1Yiw>/Il1r2<tm1Yiw> PMID:25725107
- Il23a: Il23a<tm1Dnax>/Il23a<tm1Dnax> PMID:16688182
- Il31ra: Il31ra<tm1Ngh>/Il31ra<tm1Ngh> PMID:17353366
- Il4ra: Il4ra<tm1Fbb>/Il4ra<tm1Fbb> PMID:15142530
- Il6: Il6<tm1Poli>/Il6<tm1Poli> PMID:8666893
- Irak2: Irak2<tm1Aki>/Irak2<tm1Aki> PMID:18438411
- Irak4: Irak4<tm1Yeh>/Irak4<tm1Yeh> PMID:11923871
- Irf1 (interferon regulatory factor 1): Irf1<tm1Cwe>/Irf1<tm1Cwe> PMID:9317154
- Itgad: Itgad<tm1.1Zimm>/Itgad<tm1.1Zimm> PMID:18097061
- Itgam: Itgam<tm1Rws>/Itgam<tm1Rws> PMID:11078603
- Itgb3 (integrin beta 3): Itgb3<tm1Hyn>/Itgb3<tm1Hyn> PMID:17184791
- Lacc1: Lacc1<tm1a(KOMP)Wtsi>/Lacc1<tm1a(KOMP)Wtsi> PMID:27478939; Lacc1<em3Arkr>/Lacc1<em3Arkr> PMID:27478939; Lacc1<em4Arkr>/Lacc1<em4Arkr> PMID:27478939; 2 more
- Lcp1: Lcp1<tm1Erjb>/Lcp1<tm1Erjb> PMID:12871642
- Lgals3: Lgals3<tm1Ftl>/Lgals3<tm1Ftl> PMID:10702423; Lgals3<tm1Poi>/Lgals3<tm1Poi> PMID:18250477
- Lgmn: Lgmn<tm1Ihn>/Lgmn<tm1Ihn> PMID:19106291
- Limd1: Limd1<tm1Gdl>/Limd1<tm1Gdl> PMID:17092936
- Ltb4r1: Ltb4r1<tm1Adl>/Ltb4r1<tm1Adl> PMID:10934232
- Ly96: Ly96<tm1Kmiy>/Ly96<tm1Kmiy> PMID:12055629
- Lyn: Lyn<tm1Sor>/Lyn<tm1Sor> PMID:12239221
- Marcksl1: Marcksl1<tm1Fsh>/Marcksl1<tm1Fsh> PMID:9837946
- Marco: Marco<tm1Ktry>/Marco<tm1Ktry> PMID:15263032
- Mavs: Mavs<tm1Zjc>/Mavs<tm1Zjc> PMID:16713980; Mavs<tm1Aki>/Mavs<tm1Aki> PMID:20140199
- Mcoln1: Mcoln1<tm1Sasl>/Mcoln1<tm1Sasl> PMID:23063126
- Mir146: Mir146<tm1.1Bal>/Mir146<tm1.1Bal> PMID:21555486; Mir146<tm2.1Bal>/Mir146<tm2.1Bal> PMID:21555486
- Mir33: Mir33<tm1.1Koho>/Mir33<tm1.1Koho> PMID:20855588
- Mir511: Mir511<em1Clib>/Mir511<em1Clib> PMID:35011620
- Mlkl: Mlkl<em1Jhan>/Mlkl<em1Jhan> PMID:23835476
- Mmp12: Mmp12<tm1Sds>/Mmp12<tm1Sds> PMID:8632994
- Mmp7: Mmp7<tm1Lmm>/Mmp7<tm1Lmm> PMID:10642592
- Mrc1: Mrc1<tm1Mnz>/Mrc1<tm1Mnz> PMID:17596337
- Ms4a4a: Ms4a4a<em1Wwz>/Ms4a4a<em1Wwz> PMID:32589266
- Ms4a7: Ms4a7<em1.1Jddl>/Ms4a7<em1.1Jddl> PMID:38478630
- Msr1: Msr1<tm1Csk>/Msr1<tm1Csk> PMID:15145948
- Mst1: Mst1<tm1Jab>/Mst1<tm1Jab> PMID:9486989
- Mst1r: Mst1r<tm1Ber>/Mst1r<tm1Ber> PMID:9680329; Mst1r<tm1Sjd>/Mst1r<+> PMID:10225971; Mst1r<tm1.1Sew>/Mst1r<tm1.1Sew> PMID:11518730
- Myd88: Myd88<tm1Aki>/Myd88<tm1Aki> PMID:12447442; Myd88<tm1Aki>/Myd88<tm1Aki> PMID:17159982; Myd88<lkd>/Myd88<lkd> PMID:16832055; 4 more
- Myo9b: Myo9b<tm1.2Bah>/Myo9b<tm1.2Bah> PMID:20566876
- mypy: mypy/mypy PMID:16688530
- N4bp1: N4bp1<tm1.2Vmd>/N4bp1<tm1.2Vmd> PMID:32971525
- Nceh1: Nceh1<tm1Ishi>/Nceh1<tm1Ishi> PMID:19723498
- Ncf1: Ncf1<m1J>/Ncf1<m1J> PMID:10670582
- Nek7: Nek7<M1Btlr>/Nek7<M1Btlr> PMID:26642356; Nek7<M1Btlr>/Nek7<+> PMID:26642356
- Nfe2l2: Nfe2l2<tm1Mym>/Nfe2l2<tm1Mym> PMID:15208274
- Nfkb1 (nuclear factor of kappa light polypeptide gene enhancer in B cells 1, p105): Nfkb1<tm1Bal>/Nfkb1<tm1Bal> PMID:14568969
- Nfkbia (nuclear factor of kappa light polypeptide gene enhancer in B cells inhibitor, alpha): Nfkbia<tm1Stw>/Nfkbia<tm1Stw> PMID:8628301
- Nlrc4: Nlrc4<tm1Nnz>/Nlrc4<tm1Nnz> PMID:16648852
- Nlrp1b: Nlrp1b<tm1Bhk>/Nlrp1b<tm1Bhk> PMID:22753929
- Nlrp3: Nlrp3<tm1Flv>/Nlrp3<tm1Flv> PMID:16546100; Nlrp3<tm1Wstr>/Nlrp3<+> PMID:19501001
- Nlrx1: Nlrx1<tm1Jpyt>/Nlrx1<tm1Jpyt> PMID:21703540
- Nod1: Nod1<tm1Inoh>/Nod1<tm1Inoh> PMID:16418393
- Nod2: Nod2<tm1Pmu>/Nod2<tm1Pmu> PMID:14560001; Nod2<tm1Flv>/Nod2<tm1Flv> PMID:15692051; Nod2<tm1Daph>/Nod2<tm1Daph> PMID:19898471
- Nos2: Nos2<tm1Mrl>/Nos2<tm1Mrl> PMID:10788454
- Npy1r: Npy1r<tm1.1Wpg>/Npy1r<tm1.1Wpg> PMID:16330815
- Olah: Olah<em1Kedk>/Olah<em1Kedk> PMID:39137778
- Orai2: Orai2<tm1.1(KOMP)Vlcg>/Orai2<tm1.1(KOMP)Vlcg> PMID:28294127
- P2rx4: P2rx4<tm1Dgen>/P2rx4<tm1Dgen> PMID:17825926
- P2rx7: P2rx7<tm1Lex>/P2rx7<tm1Lex> PMID:18996151; P2rx7<tm1Ipch>/P2rx7<tm1Ipch> PMID:11544318
- P2ry6: P2ry6<tm1.1Brob>/P2ry6<tm1.1Brob> PMID:18523137
- Parp1: Parp1<tm2Zqw>/Parp1<tm2Zqw> PMID:15489954
- Pctp: Pctp<tm1Bor>/Pctp<tm1Bor> PMID:15628972
- Pglyrp2: Pglyrp2<tm1Lky>/Pglyrp2<tm1Lky> PMID:15340057
- Pik3cg: Pik3cg<tm2Ehi>/Pik3cg<tm2Ehi> PMID:17720808
- Pla2g15: Pla2g15<tm1.1Jash>/Pla2g15<tm1.1Jash> PMID:16880524
- Pla2g4a: Pla2g4a<tm1Tksh>/Pla2g4a<tm1Tksh> PMID:15996660
- Pla2g5: Pla2g5<tm1Jarm>/Pla2g5<tm1Jarm> PMID:14761945
- Plau: Plau<tm1Mlg>/Plau<tm1Mlg> PMID:8133887
- Plaur: Plaur<tm1Jld>/Plaur<tm1Jld> PMID:7622505; Plaur<tm1Mlg>/Plaur<tm1Mlg> PMID:8609247
- Plgrkt: Plgrkt<tm1Lmls>/Plgrkt<tm1Lmls> PMID:27714956
- Pon2: Pon2<Gt(XE661)Byg>/Pon2<Gt(XE661)Byg> PMID:16891303
- Ptger4: Ptger4<tm1Bhk>/Ptger4<tm1Bhk> PMID:12208866
- Ptgs2: Ptgs2<tm1Unc>/Ptgs2<tm1Unc> PMID:8521477; Ptgs2<tm2(Ptgs1)Fun>/Ptgs2<tm2(Ptgs1)Fun> PMID:17110378; Ptgs2<tm2.1(Ptgs1)Fun>/Ptgs2<tm2.1(Ptgs1)Fun> PMID:17110378
- Ptk2b: Ptk2b<tm1Schl>/Ptk2b<tm1Schl> PMID:12960403
- Ptx3 (pentraxin related gene): Ptx3<tm1Mant>/Ptx3<tm1Mant> PMID:12432394
- Pycard: Pycard<tm1Flv>/Pycard<tm1Flv> PMID:16546100; Pycard<tm1Vmd>/Pycard<tm1Vmd> PMID:20457908
- Qprt: Qprt<Gt(OST337946)Lex>/Qprt<Gt(OST337946)Lex> PMID:30478397
- Rab20: Rab20<tm1a(EUCOMM)Hmgu>/Rab20<tm1a(EUCOMM)Hmgu> PMID:28494243
- Rag2: Rag2<tm1Fwa>/Rag2<tm1Fwa> PMID:17082625
- Rap1a: Rap1a<tm1Laaq>/Rap1a<tm1Laaq> PMID:18056377
- Rel: Rel<tm1Grd>/Rel<tm1Grd> PMID:9003785; Rel<tm1Hcl>/Rel<tm1Hcl> PMID:14568969; Rel<tm1Brv>/Rel<tm1Brv> PMID:9529314
- Relb (Relb proto-oncogene, NFKB subunit): Relb<tm1Brv>/Relb<tm1Brv> PMID:9164938
- Retnla: Retnla<tm1Mer>/Retnla<tm1Mer> PMID:19349464
- Ripk2 (receptor (TNFRSF)-interacting serine-threonine kinase 2): Ripk2<tm1Cfl>/Ripk2<tm1Cfl> PMID:15691841; Ripk2<tm1Flv>/Ripk2<tm1Flv> PMID:18261938
- Rnf128: Rnf128<tm1.2Cmse>/Rnf128<tm1.2Cmse> PMID:28581443
- Rora: Rora<sg>/Rora<sg> PMID:2230805
- Rubcn: Rubcn<em1Dgre>/Rubcn<em1Dgre> PMID:26098576; Rubcn<em1Dgre>/Rubcn<em1Dgre> PMID:27096368
- Sectm1a: Sectm1a<em1Gcfa>/Sectm1a<em1Gcfa> PMID:32170929
- Selenok: Selenok<tm1.2Itl>/Selenok<tm1.2Itl> PMID:21220695
- Sertad2 (SERTA domain containing 2): Sertad2<Gt(OST98734)Lex>/Sertad2<Gt(OST98734)Lex> PMID:23291629
- Sftpd: Sftpd<tm1Haw>/Sftpd<tm1Haw> PMID:15310555; Sftpd<tm1Jhf>/Sftpd<tm1Jhf> PMID:10801980
- Sgms2: Sgms2<tm1Jia>/Sgms2<tm1Jia> PMID:18566297
- Sh3bp2: Sh3bp2<tm1Bjro>/Sh3bp2<tm1Bjro> PMID:17218256; Sh3bp2<tm1.1Ics>/Sh3bp2<+> PMID:25705883; Sh3bp2<tm1Rtpl>/Sh3bp2<tm1Rtpl> PMID:25705883
- Siglece: Siglece<tm1Arte>/Siglece<tm1Arte> PMID:23315163; Siglece<tm1Croc>/Siglece<tm1Croc> PMID:23315163
- Sirpa: Sirpa<tm1Nog>/Sirpa<tm1Nog> PMID:12167615
- Slamf1: Slamf1<tm1Cpt>/Slamf1<tm1Cpt> PMID:15123745
- Slamf8: Slamf8<tm1Mill>/Slamf8<tm1Mill> PMID:22593622
- Slc29a3: Slc29a3<tm1Lex>/Slc29a3<tm1Lex> PMID:22174130
- Slc2a6: Slc2a6<em1Kusu>/Slc2a6<em1Kusu> PMID:30431159
- Slc30a2: Slc30a2<tm1Kgna>/Slc30a2<tm1Kgna> PMID:25851903
- Slc37a2: Slc37a2<tm1Dgen>/Slc37a2<tm1Dgen> PMID:32428862
- Slc40a1: Slc40a1<ffe>/Slc40a1<+> PMID:17289807
- Slc48a1 (solute carrier family 48 (heme transporter), member 1): Slc48a1<em1Ih>/Slc48a1<em1Ih> PMID:31571584
- Slc7a11: Slc7a11<m1Mtka>/Slc7a11<m1Mtka> PMID:20308543
- Slpi: Slpi<tm1Nkw>/Slpi<tm1Nkw> PMID:12615907
- Snx8: Snx8<tm1Hbsh>/Snx8<tm1Hbsh> PMID:29180417
- Socs1: Socs1<tm1Wehi>/Socs1<tm1Wehi> PMID:10490099
- Socs2: Socs2<tm1Wehi>/Socs2<tm1Wehi> PMID:22562833
- Spp1: Spp1<tm1Blh>/Spp1<tm1Blh> PMID:17823662
- Stat1: Stat1<m1Btlr>/Stat1<m1Btlr> PMID:16688530; Stat1<tm1Rds>/Stat1<tm1Rds> PMID:18493980; Stat1<tm1Tdec>/Stat1<tm1Tdec> PMID:14670297
- Stat3: Stat3<tm3Vpo>/Stat3<tm3Vpo> PMID:15021879
- Stat6: Stat6<tm1Gru>/Stat6<tm1Gru> PMID:12960353
- Sting1: Sting1<gt>/Sting1<gt> PMID:23989956
- Tank: Tank<tm1Aki>/Tank<tm1Aki> PMID:19668221
- Tbk1: Tbk1<M1Btlr>/Tbk1<+>
- Tcirg1: Tcirg1<tm1.2Ywd>/Tcirg1<tm1.2Ywd> PMID:19549681
- Tgfb2: Tgfb2<tm1Doe>/Tgfb2<tm1Doe> PMID:11784073
- Tia1 (cytotoxic granule-associated RNA binding protein 1): Tia1<tm1Andp>/Tia1<tm1Andp> PMID:10921895
- Ticam1: Ticam1<Lps2>/Ticam1<Lps2> PMID:12872135; Ticam1<tm1Aki>/Ticam1<tm1Aki> PMID:12855817; Ticam1<M2Btlr>/Ticam1<M2Btlr>; 1 more
- Timd4 (T cell immunoglobulin and mucin domain containing 4): Timd4<tm1Wouy>/Timd4<tm1Wouy> PMID:20421466; Timd4<tm1Kuch>/Timd4<tm1Kuch> PMID:20368430
- Tirap: Tirap<tm1Medz>/Tirap<tm1Medz> PMID:12447442; Tirap<tm1Medz>/Tirap<tm1Medz> PMID:15690042
- Tlr1: Tlr1<tm1Flv>/Tlr1<tm1Flv> PMID:12091878
- Tlr12 (toll-like receptor 12): Tlr12<tm1Gho>/Tlr12<tm1Gho> PMID:15001781
- Tlr2: Tlr2<tm1Aki>/Tlr2<tm1Aki> PMID:10549626; Tlr2<tm1Kir>/Tlr2<tm1Kir> PMID:11751980; Tlr2<tm1Kir>/Tlr2<tm1Kir> PMID:15690042; 2 more
- Tlr3: Tlr3<tm1Flv>/Tlr3<tm1Flv> PMID:11607032; Tlr3<tm1Flv>/Tlr3<tm1Flv> PMID:14625548
- Tlr4: Tlr4<lps-del>/Tlr4<lps-del> PMID:15039311; Tlr4<tm1Aki>/Tlr4<tm1Aki> PMID:10549626; Tlr4<lps-Btlr>/Tlr4<lps-Btlr>
- Tlr5: Tlr5<tm1Aki>/Tlr5<tm1Aki> PMID:16648852
- Tlr6: Tlr6<tm1Aki>/Tlr6<tm1Aki> PMID:11431423; Tlr6<int>/Tlr6<int> PMID:16832055; Tlr6<m2Btlr>/Tlr6<m2Btlr>; 2 more
- Tlr7: Tlr7<rsq1>/Tlr7<rsq1>; Tlr7<rsq1>/Y; Tlr7<rsq2>/Y; 1 more
- Tlr9: Tlr9<tm1Aki>/Tlr9<tm1Aki> PMID:11130078; Tlr9<M1Btlr>/Tlr9<M1Btlr> PMID:14993594; Tlr9<M2Btlr>/Tlr9<M2Btlr>; 4 more
- Tmem268: Tmem268<em1Cheyy>/Tmem268<em1Cheyy> PMID:38730209
- Tnf: Tnf<tm1Gkl>/Tnf<tm1Gkl> PMID:16983719; Tnf<tm1Sek>/Tnf<tm1Sek> PMID:9426403
- Tnfrsf1a: Tnfrsf1a<tm2.1Rsie>/Tnfrsf1a<+> PMID:20457915; Tnfrsf1a<tm2.1Rsie>/Tnfrsf1a<tm2.1Rsie> PMID:20457915; Tnfrsf1a<tm1Rsie>/Tnfrsf1a<tm1Rsie> PMID:20457915; 1 more
- Tnip2: Tnip2<tm1.1Sley>/Tnip2<tm1.1Sley> PMID:16633345
- Traf6: Traf6<tm1Mak>/Traf6<tm1Mak> PMID:10215628
- Trim40: Trim40<em1Caox>/Trim40<em1Caox> PMID:29117565
- Trpm2: Trpm2<tm1Yamo>/Trpm2<tm1Yamo> PMID:18542050; Trpm2<tm1Lhj>/Trpm2<tm1Lhj> PMID:23596170
- Ube2n: Ube2n<Gt(OST374154)Lex>/Ube2n<+> PMID:17404240
- Ube2s: Ube2s<tm1.1Smoc>/Ube2s<tm1.1Smoc> PMID:32814047
- Ucp2: Ucp2<tm1Rcq>/Ucp2<tm1Rcq> PMID:11101840
- Unc13d: Unc13d<Jinx>/Unc13d<Jinx> PMID:16688530
- Unc93b1 (unc-93 homolog B1, TLR signaling regulator): Unc93b1<3d>/Unc93b1<3d> PMID:16415873
- Usp15: Usp15<em1Peih>/Usp15<em1Peih> PMID:32814047
- Vdr: Vdr<tm1Rge>/Vdr<tm1Rge> PMID:17551101
- Vsig4: Vsig4<tm1Gne>/Vsig4<tm1Gne> PMID:30662948
- Yod1: Yod1<em1Smoc>/Yod1<em1Smoc> PMID:38789414
- Ythdf3 (YTH N6-methyladenosine RNA binding protein 3): Ythdf3<em1Caox>/Ythdf3<em1Caox> PMID:30591559
- Zfp36: Zfp36<tm1Pjb>/Zfp36<tm1Pjb> PMID:14769925
- Zup1 (zinc finger containing ubiquitin peptidase 1): Zup1<em1Lisi>/Zup1<em1Lisi> PMID:38460305

Further genes annotated to more specific terms (211):
Abca1, Acp5, Acsl6, Adcyap1, Adrb2, Akr1a1, Angptl2, Ano5, Anxa1, Aqp4, Atm, Atp6v1h, B4galt1, Btbd8, Camk2g, Casp3, Casp4, Ccl3, Ccn3, Ccr2, Ccr5, Cd163, Cd44, Cd68, Cd93,
Cdkn1a, Ciita, Clcn2, Clcn3, Clcn7, Clec4f, Clic4, Cmklr1, Cnmd, Col1a1, Coro1a, Cry2, Csf1, Csf2, Csf2ra, Ctsk, Ctsl, Cx3cr1, Cxcr3, Cyp4v3, Ddit3, Dock10, Dock11, Dock3, Dusp11,
Dusp2, Egr1, Eif2b5, Esr1, Farp2, Fas, Fasl, Fblim1, Fcer2a, Fcgr3, Fgfr3, Flt1, Fosl2, Foxo6, Fpr2, Galc, Glb1, Gnptab, Gpr101, Gpr132, Gpr55, Grk6, Gsdmd, Gsn, Gulp1,
H2-Aa, H2-M3, Hcst, Hivep3, Hmgxb4, Idua, Ifih1, Il17b, Il18bp, Il1r1, Il1rl2, Il33, Il36g, Il6st, Inpp5d, Irak3, Irs1, Itga4, Itln1, Jmjd6, Kcnk13, Lep, Lif, Litaf, Lrrk1,
Lta, Lyst, Man2c1, Map3k8, Mapkapk2, Matr3, Mcam, Mcoln2, Mdk, Mefv, Mex3b, Mfge8, Mfsd2a, Mirc13, Mirc40, Mitf, Mmd, Mmp14, Mmp25, Mmp28, Mpz, Mtdh, Muc5b, Nbr1, Nckap1l,
Ndrg2, Neil3, Nfil3, Ninj1, Nlrp1a, Nos3, Npc1, Npffr2, Nr1h2, Nup98, Pcare, Peli2, Peli3, Pgam5, Pgap3, Phex, Pi4ka, Plat, Plcg2, Plec, Plekhm1, Plekho2, Plg, Pmepa1, Ppt1,
Prcd, Prf1, Prkce, Prph2, Psap, Pten, Ptgdr, Ptger2, Ptges, Ptn, Ptpn6, Ptprc, Ptpre, Rasa4, Rc3h2, Rfx5, Rhbdf2, Rock1, Rsph9, S100a4, Sarm1, Sbno2, Scarf1, Selp, Setd4,
Siglec1, Slc4a2, Slfn9, Snx10, Spic, Sqstm1, Ss18l1, Suco, Susd4, Tax1bp1, Tbp, Tgm2, Thra, Thrb, Tm4sf19, Tmem106a, Tmem178, Tnfaip3, Tnfaip8l2, Tnfrsf11a, Tnfrsf11b, Tob2, Traf3ip2, Trem2, Trim35,
Trim8, Trpv2, Tyk2, Tyrobp, Vps54, Was, Wdr1, Wwox, Xaf1, Zc3h7ait, Zfp467
